keratoderma
Homo sapiens, Harmonizome dataset GeneRIF Biological Term Annotations

Set type: biological term
Association: gene-biological term associations from literature-supported statements describing functions of genes
Measurement: association by literature curation

Genes (23):
AAGAB, AQP5, COL14A1, CTSC, DSG1, DSG4, DSP, FECH, GJA1, GJB2, JUP, KDR, KRT1, KRT16, KRT6A, KRT6B, KRT6C, KRT9, LORICRIN, NIPAL4, RSPO1, SNAP29, WNT10A
